Transcription factor: ZNF365 (zinc finger protein 365)
Species: Homo sapiens
Database: ChEA3 tissue library, breast
Content: genes co-expressed with the factor in samples of this tissue

Co-expressed genes (300):
AP000705.8, KIFAP3, KCNRG, EXTL3, TPTE2P6, FER1L6, CNDP1, SH3TC2, PATL2, IL25, RP11-386I23.1, AMHR2, FAM74A4, RP11-566K19.12, KIN, CTB-23I7.3, FAM166AP6, PRAMEF35P, OR4T1P, TSGA13, SPTB, PRAMEF30P, SEPTIN14P19, WHAMMP3, CDC50CP,
RP1-321E8.4, INSL3, ODF4, IGLV3-2, RP11-265D19.8, SLC9B1P4, PDE6A, RP11-403I13.10, CDH15, TMCC1P1, OR2L9P, SLC17A6, WBP2P1, TRAPPC3L, RP5-905H7.10, IGLVIV-66-1, GMCL2, CICP27, PRSS27, SCG5, TRPC6P1, RP1-263J7.2, ABI3, CTD-2022H16.1, WHAMMP2,
RP11-674E16.1, RP11-466J24.1, SF3A3P2, CTD-2342I9.1, RP6-166C19.22, OR1E2, DUSP19, CUX2P1, SLC20A1P2, OR4R2P, BMP10, OR2J1, RPSAP67, KCNB2, NBPF7P, CTAGE16P, AC096582.8, PHB1P20, RP11-70K10.2, RP5-1046G13.2, AC062022.1, IGLVV-66, UBTFL7, RP11-222O23.1, CICP20,
CSDC2, RP1-249C1.1, RP11-758M4.3, AC011998.2, ZNF402P, UGT1A11P, NDUFB4P9, OR6K5P, FABP5P6, HSH2D, RP11-156F23.2, AMD1P4, ANKK1, EEF1GP3, PNLIPP1, SIGLEC31P, CICP1, DENND2C, RP11-529A4.7, ADAD1P2, FXYD6P3, CHST13, IGHVII-43-1D, AC114755.3, GS1-541M1.2,
AC073135.8, CICP6, RP11-185H22.1, SLC5A10, IGKV1OR2-11, IGKV1OR2-9, OR4R1P, CYCSP23, RP11-313C15.2, RP1-172N19.1, RP4-799G3.2, PRPH2, CTSLP8, AC004129.7, RP11-513D4.1, RP11-155N3.4, TIMM9P3, RP11-307N16.7, RP11-81M19.3, SLC9B1P3, KIRREL2, FAM90A16, RP5-859I17.3, RP11-505K1.1, BTF3P15,
AC009238.6, RP6-149D17.1, C12orf76, RPL12P14, RP3-344J20.3, STON2, RP13-77O11.11, RPL35AP32, OR5K4, NOL4, IMP3P2, RP11-510P12.1, MTND3P2, CR769776.3, RP11-347C12.3, RP11-402L1.12, RP4-555N2.4, RP11-704M14.2, MRPS16P1, MYCBPAP, SRGNP1, AC005730.2, SLC20A1P3, MAP2K6, HES5,
RP11-592H6.3, B3GALNT1P1, AC018442.1, CLDN34, PHB1P7, AC006390.4, RP3-407E4.3, SSX8P, OR4D10, CTD-2108O9.4, HSPA8P13, ABCD1P3, MTHFD2P5, DIAPH1, RP11-790J24.2, CCDC127, RP11-766F14.2, AC092718.1, DNAH12, IL15, HOXB13, ADH5P2, SPIB, GCSAML, ZNF542P,
RP11-231E6.3, GKN2, RP11-583F24.7, SRPK2P1, PAPLN, TNNI3, NTAN1P3, LYPLA2P3, ANKUB1, RP11-399F4.1, ATXN3L, HOMER2P2, TRIM58, FAM3B, MROH2A, EPS15P1, SAXO2, BEND2, FABP5P1, CTD-2651C21.3, CLBA1, TMEM40, LYPD6B, AC005741.2, AIG1,
OR7E29P, ZNF157, RP11-142C4.4, ARMC3, RP11-19J5.1, RP11-989E6.13, QTMAN, OR10Q1, PCYT1B, RP11-528A4.3, RPL7P49, TMC3, RPL12P31, RP11-325K19.3, SLC22A14, GFI1B, AP000867.14, RP3-382I10.3, AMN1, KCNH3, RP11-723O4.6, AKAP17BP, AC005178.1, NEPNP, RP11-776A13.2,
FSTL4, OR13A1, MPL, PDCL2, EXD3, ANKS4B, RP13-228J13.9, RPL23AP52, OR2W2P, CTBP2P7, METTL21EP, MTHFD2L, RP11-794C22.2, PNMA6B, PARVB, CICP24, AC079395.1, ATL1, FBXO48, ST13P16, SSBP2, HCG9P5, FOXO1B, AC103563.2, RP11-632K21.6,
LIPC, LINC00266-2P, SULT1C4, PRDM14, OR7E99P, RP11-550F7.1, RAD9B, FAXDC2, CDRT15P2, RP11-23J9.3, BET1, GP5, RGS6, DTNBP1, WNT9B, CICP9, IGBP1P4, OOSP1, CTD-2060F24.1, SGK2, RP11-796L2.1, CNEP1R1, GNB5, HACD4, RAB28P1,
LIMS1, GP6, PLEKHA8P1, AGBL1, BCL2L15, RP11-578F21.9, SLC68A1, PKHD1L1, SNCA, CTD-2290C23.2, RP11-548K12.8, KRTAP5-11, TMEM82, BEST3, RPL35AP30, CA13, INKA1, SLFN14, TRPC2, RABGAP1L, SBSPON, CD226, EFHC2, MFSD2B, RP11-440D17.1
